Organism: Homo sapiens
Source: Harmonizome dataset DisGeNET Gene-Disease Associations
Set type: disease
Association: gene-disease associations curated from genetic association studies
Measurement: genetic association by data aggregation from genome-wide association and other genetic association studies

Genes (9):
AP3D1, CD34, DTNBP1, HPS1, LYST, OCA2, RAB27A, SLC45A2, TYR

Gene list: Albinism With Hemorrhagic Diathesis And Pigmented Reticuloendothelial Cells
Link: https://www.disgenet.org/browser/0/1/0/C2931875
